Organism: Drosophila melanogaster
Source: Alliance of Genome Resources curated wild-type expression

Genes expressed here (1):
- kek1 (kekkon 1): (larval stage, in situ reporter) PMID:8812109

Structure: ocellar bristle
Large bristle of the adult dorsal head, located immediately anterior to the lateral ocellus (Eichler et al., 2024). There is one of these on each side (Eichler et al., 2024).
Identifier: FBbt:00004128
Synonyms: Oc bristle; ocellar seta
Parent terms: is a adult head bristle; is a macrochaeta; part of ocellar triangle
